ribonucleoside binding
Mus musculus, Gene Ontology annotations

Binding to a ribonucleoside, a compound consisting of a purine or pyrimidine nitrogenous base linked to ribose.

Identifier: GO:0032549
Parent terms: is a nucleoside binding
Aspect: molecular function
Evidence codes: IEA electronic annotation

Genes annotated directly (3):
- Polr1b (polymerase (RNA) I polypeptide B): enables, IEA
- Polr2b (polymerase (RNA) II (DNA directed) polypeptide B): enables, IEA
- Polr3b (polymerase (RNA) III (DNA directed) polypeptide B): enables, IEA
